Organism: Homo sapiens
Source: Harmonizome dataset DISEASES Text-mining Gene-Disease Association Evidence Scores
Set type: disease
Association: gene-disease associations from automated text-mining of biomedical literature
Measurement: association by text-mining

Genes (27):
- HCK (HCK proto-oncogene, Src family tyrosine kinase)
- CNN1 (calponin 1)
- FEN1 (flap structure-specific endonuclease 1)
- CD34 (CD34 molecule)
- HBA1 (hemoglobin subunit alpha 1)
- F8 (coagulation factor VIII)
- HBA2 (hemoglobin subunit alpha 2)
- KRT20 (keratin 20)
- TAGLN (transgelin)
- TP53 (tumor protein p53)
- MUC6 (mucin 6, oligomeric mucus/gel-forming (gene/pseudogene))
- KRT7 (keratin 7)
- PGR (progesterone receptor)
- VIM (vimentin)
- IVL (involucrin)
- SYP (synaptophysin)
- KRT14 (keratin 14)
- NCAM1 (neural cell adhesion molecule 1)
- KRT8 (keratin 8)
- CDX2 (caudal type homeobox 2)
- MUC2 (mucin 2, oligomeric mucus/gel-forming)
- CDH1 (cadherin 1)
- PDGFRA (platelet derived growth factor receptor alpha)
- MUC5B (mucin 5B, oligomeric mucus/gel-forming)
- GSTP1 (glutathione S-transferase pi 1)
- KDR (kinase insert domain receptor)
- BCL2 (BCL2 apoptosis regulator)

Gene set: adenoid squamous cell carcinoma
A squamous cell carcinoma that is characterized by a tubular microscopic pattern and keratinocyte acantholysis. (Human Disease Ontology, DOID_5524)
